GO term: dentate gyrus development
Species: Sus scrofa
Database: Gene Ontology annotations
Description: The process whose specific outcome is the progression of the dentate gyrus over time, from its formation to the mature structure. The dentate gyrus is one of two interlocking gyri of the hippocampus. It contains granule cells, which project to the pyramidal cells and interneurons of the CA3 region of the ammon gyrus.
Identifier: GO:0021542
Parent terms: is a animal gross anatomical part developmental process; part of hippocampus development
Aspect: biological process
Evidence codes: IEA electronic annotation

Genes annotated directly: involved in, IEA (5):
FXR1, MDK, NEUROD1, PROX1, TMEM108
